# PMC2785767-1741-7007-7-79-S2.DOC-3-Day 5 IN Vs OUT 4 TCF23

Organism: Homo sapiens
Source: Enrichr library Rummagene transcription factors
Set type: gene sets mined from supplementary tables of open-access papers
Resource: https://rummagene.com/

Genes (12):
- BDH2 (3-hydroxybutyrate dehydrogenase 2)
- CACNA2D1 (calcium voltage-gated channel auxiliary subunit alpha2delta 1)
- CXCL9 (C-X-C motif chemokine ligand 9)
- DBI (diazepam binding inhibitor, acyl-CoA binding protein)
- GPC1 (glypican 1)
- H1-3 (H1.3 linker histone, cluster member)
- LPL (lipoprotein lipase)
- PCDH9 (protocadherin 9)
- RNF213 (ring finger protein 213)
- STARD10 (StAR related lipid transfer domain containing 10)
- TFRC (transferrin receptor)
- ZBP1 (Z-DNA binding protein 1)

Study: PMC2785767
